Regulator: MAPK3 (mitogen-activated protein kinase 3)
Species: Homo sapiens
Database: RegNetwork

Targets (3):
CCND1, CDK4, CXCL8
